ClinVar Gene-Phenotype Associations
Organism: Homo sapiens
Source: Harmonizome
SNP-phenotype associations curated by ClinVar users from various sources

## Congenital disorder of glycosylation type 1D
Genes: ALG3

## Congenital muscular dystrophy-dystroglycanopathy with mental retardation, type B2
Genes: POMT2

## PROPERDIN DEFICIENCY, TYPE III
Genes: CFP

## Dopamine beta hydroxylase deficiency
Genes: DBH

## Deafness, autosomal dominant 41
Genes: P2RX2

## Apocrine gland secretion, variation in
Genes: ABCC11

## Diabetes mellitus AND insipidus with optic atrophy AND deafness
Genes: WFS1

## Glycogen storage disease XV
Genes: GYG1

## Sinoatrial node dysfunction and deafness
Genes: CACNA1D

## Amyotrophic lateral sclerosis 14, with or without frontotemporal dementia
Genes: VCP

## Homocystinuria-Megaloblastic anemia due to defect in cobalamin metabolism, cblE complementation type
Genes: MTRR

## Xeroderma pigmentosum, complementation group b
Xeroderma pigmentosum complementation group B (XPB) is an extremely rare subtype of xeroderma pigmentosum (XP; see this term), a rare photodermatosis predisposing to skin cancers. (Orphanet Rare Disease Ontology, Orphanet_276252)
Genes: ERCC3

## Growth and mental retardation, mandibulofacial dysostosis, microcephaly, and cleft palate
Genes: EFTUD2

## ANEMIA, DYSERYTHROPOIETIC CONGENITAL, TYPE IV
Genes: KLF1

## Neurofibromatosis-Noonan syndrome
Genes: NF1

## Cataract and cardiomyopathy
Genes: AGK

## Hypotrichosis 11
Genes: SNRPE

## Thrombophilia, histidine-rich glycoprotein-related
Genes: HRG

## Joubert syndrome 6
Genes: TMEM67

## Microphthalmia, isolated, with coloboma 7
Genes: ABCB6

## Immunodeficiency 13
Genes: UNC119

## Epidermolysis bullosa simplex with pyloric atresia
Epidermolysis bullosa simplex with pyloric atresia (EBS-PA) is a basal subtype of epidermolysis bullosa simplex (EBS, see this term) characterized by generalized severe blistering with widespread congenital absence of skin and pyloric atresia. (Orphanet Rare Disease Ontology, Orphanet_158684)
Genes: PLEC

## Coenzyme Q10 deficiency
Genes: COQ2

## Pulmonary hypertension, primary, fenfluramine-associated
Genes: BMPR2

## VACTERL association with hydrocephaly, X-linked
Genes: ZIC3

## Perrault syndrome 2
Genes: HARS2

## Mulibrey nanism syndrome
Genes: TRIM37

## Immunodeficiency 18, severe combined immunodeficiency variant
Genes: CD3E

## Cowden disease 5
Genes: PIK3CA

## Amyotrophic lateral sclerosis 1, autosomal recessive
Genes: SOD1

